# translation initiation factor activity

Organism: Xenopus laevis
Source: Gene Ontology annotations
Aspect: molecular function
Evidence codes: IEA electronic annotation; ISS sequence or structural similarity

Functions in the initiation of ribosome-mediated translation of mRNA into a polypeptide.

Genes annotated directly (2):
- eif4e1b.S (eukaryotic translation initiation factor 4E family member 1B S homeolog): enables, IEA; ISS
- eif3i.L (eukaryotic translation initiation factor 3 subunit I L homeolog): enables, IEA; ISS

Genes annotated directly: enables, IEA (36):
- eif5.L (eukaryotic translation initiation factor 5 L homeolog)
- eif2s2.L (eukaryotic translation initiation factor 2 subunit beta L homeolog)
- eif3i.S (eukaryotic translation initiation factor 3 subunit I S homeolog)
- eif1ad.L (eukaryotic translation initiation factor 1A domain containing L homeolog)
- eif4e3.L (eukaryotic translation initiation factor 4E family member 3 L homeolog)
- eif2a.S (eukaryotic translation initiation factor 2A S homeolog)
- eif4g2.S (eukaryotic translation initiation factor 4 gamma, 2 S homeolog)
- mtif3.L (mitochondrial translational initiation factor 3 L homeolog)
- eif2d.S (eukaryotic translation initiation factor 2D S homeolog)
- eif6.S (eukaryotic translation initiation factor 6 S homeolog)
- eif3j.L (eukaryotic translation initiation factor 3 subunit J L homeolog)
- eif3a.L (eukaryotic translation initiation factor 3 subunit A L homeolog)
- eif4e2.S (eukaryotic translation initiation factor 4E family member 2 S homeolog)
- eif3k.S (eukaryotic translation initiation factor 3 subunit K S homeolog)
- denr.L (density-regulated protein L homeolog)
- eif2s1.L (eukaryotic translation initiation factor 2 subunit alpha L homeolog)
- eif4e.L (eukaryotic translation initiation factor 4E L homeolog)
- eif3b.S (eukaryotic translation initiation factor 3 subunit B S homeolog)
- eif1ax.S (eukaryotic translation initiation factor 1A X-linked S homeolog)
- eif3l.S (eukaryotic translation initiation factor 3 subunit L S homeolog)
- denr.S (density-regulated protein S homeolog)
- eif6.L (eukaryotic translation initiation factor 6 L homeolog)
- eif4e2.L (eukaryotic translation initiation factor 4E family member 2 L homeolog)
- eif4e3.S (eukaryotic translation initiation factor 4E family member 3 S homeolog)
- eif5.S (eukaryotic translation initiation factor 5 S homeolog)
- eif3h.L (eukaryotic translation initiation factor 3 subunit H L homeolog)
- eif1b.S (eukaryotic translation initiation factor 1B S homeolog)
- eif2s2.S (eukaryotic translation initiation factor 2 subunit beta S homeolog)
- eif3c.S (eukaryotic translation initiation factor 3 subunit C S homeolog)
- eif2a.L (eukaryotic translation initiation factor 2A L homeolog)
- eif2s1.S (eukaryotic translation initiation factor 2 subunit alpha S homeolog)
- eif3m.L (eukaryotic translation initiation factor 3 subunit M L homeolog)
- eif3m.S (eukaryotic translation initiation factor 3 subunit M S homeolog)
- eif3j.S (eukaryotic translation initiation factor 3 subunit J S homeolog)
- eif3f.S (eukaryotic translation initiation factor 3 subunit F S homeolog)
- eif1.L (eukaryotic translation initiation factor 1 L homeolog)

Genes annotated directly: contributes to, ISS | enables, IEA (11):
- eif3a.S (eukaryotic translation initiation factor 3 subunit A S homeolog)
- eif3b.L (eukaryotic translation initiation factor 3 subunit B L homeolog)
- eif3c.L (eukaryotic translation initiation factor 3 subunit C L homeolog)
- eif3d.S (eukaryotic translation initiation factor 3 subunit D S homeolog)
- eif3e.L (eukaryotic translation initiation factor 3 subunit E L homeolog)
- eif3e.S (eukaryotic translation initiation factor 3 subunit E S homeolog)
- eif3g.L (eukaryotic translation initiation factor 3 subunit G L homeolog)
- eif3g.S (eukaryotic translation initiation factor 3 subunit G S homeolog)
- eif3h.S (eukaryotic translation initiation factor 3 subunit H S homeolog)
- eif3k.L (eukaryotic translation initiation factor 3 subunit K L homeolog)
- eif3l.L (eukaryotic translation initiation factor 3 subunit L L homeolog)

Identifier: GO:0003743
Parent terms: is a translation factor activity
